Organism: Rattus norvegicus
Source: Gene Ontology annotations
Aspect: biological process
Evidence codes: IDA direct assay; ISO sequence orthology

Genes annotated directly (4):
- Axin2 (axin 2): involved in, IDA PMID:9566905
- Mdfi (MyoD family inhibitor): involved in, ISO
- Senp2 (SUMO specific peptidase 2): involved in, IDA PMID:10944533
- Sfrp1 (secreted frizzled-related protein 1): involved in, ISO

Genes annotated directly: acts upstream of or within, ISO (7):
- Axin1 (axin 1)
- Wnt3 (Wnt family member 3)
- Pax6 (paired box 6)
- Lrp6 (LDL receptor related protein 6)
- Ctnnb1 (catenin beta 1)
- Bmpr1a (bone morphogenetic protein receptor type 1A)
- Vax2 (ventral anterior homeobox 2)

Further genes annotated to more specific terms (2):
- Smad6 (SMAD family member 6)
- Smad2 (SMAD family member 2)

GO term: dorsal/ventral axis specification
The establishment, maintenance and elaboration of the dorsal/ventral axis. The dorsal/ventral axis is defined by a line that runs orthogonal to both the anterior/posterior and left/right axes. The dorsal end is defined by the upper or back side of an organism. The ventral end is defined by the lower or front side of an organism.
Identifier: GO:0009950
Synonyms: dorsal-ventral axis specification; dorsoventral axis specification
Parent terms: is a axis specification; part of dorsal/ventral pattern formation
Child terms with annotated genes: zygotic specification of dorsal/ventral axis (2)
